NOONAN SYNDROME AND NOONAN-RELATED SYNDROME
Homo sapiens, Enrichr library ClinVar 2025

Set type: genes associated with a disease
Resource: https://www.ncbi.nlm.nih.gov/clinvar/

Genes (16):
MAP2K2 BCL11B LZTR1 MKRN2 LRRC56 SPRED1 SHOC2 CBL BRAF PTPN11 HRAS MAP2K1 SOS1 SOS2 RNASE3 NRAS
